secretory cell
Homo sapiens, Harmonizome dataset TISSUES Text-mining Tissue Protein Expression Evidence Scores

Cell specialised for secretion, usually epithelial. Those that secrete proteins characteristically have well developed rough endoplasmic reticulum, whereas conspicuous smooth endoplasmic reticulum is typical of cells that secrete lipid or lipid derived products (e.g. Steroids). (BRENDA Tissue and Enzyme Source Ontology, BTO_0003659)

Set type: tissue
Association: protein-tissue associations from automated text-mining of biomedical literature
Measurement: association by text-mining

Genes (352):
OVGP1, ATOH1, XBP1, ERN1, MUC5B, RAB27A, RAB3D, RAB3A, BHLHA15, MUC2, ATF6, ELANE, CGB7, CGB5, CGB3, CGB8, LYZ, SYT2, NSF, INS, DNAH8, CSN1S1, LACRT, UNC13B, ACP3,
SYTL4, SCGB1A1, RAPGEF4, POMC, CHGA, SCIN, EIF2AK3, SSTR4, KRT14, STXBP1, RAB27B, PRL, VIP, RAB3B, LALBA, RAB3C, SST, RPH3A, AQP5, SSTR3, DDRGK1, NOTCH1, CFTR, GAST, AR,
TOMM22, NUCB1, LGR5, FOXJ1, EIF2A, SSTR5, NPS, NGEF, ALOX15B, PI4KB, SPDEF, MARCKS, SYT8, SYT1, ATP2C2, SYT7, MUC7, GFI1, SSTR1, ATP6V0A1, STX6, KRT7, SCGB3A2, ENTPD5, KLK3,
STX4, PHF13, NEUROG3, FUZ, CALCA, ABCC11, LTF, REG3G, MUC6, POFUT1, PSCA, TBC1D10A, MUC4, NPPA, VAMP2, RAB6C, CHGB, SNAP23, CA6, CALM3, TFF2, CALM2, MUC1, CCK, CALM1,
VAMP3, DNAJC10, USO1, ATP6V0B, TSPYL1, RAB26, SNAPIN, AGR2, KRT5, EIF2S1, DNAJC5, GNPTAB, TXN, SCG3, BTN1A1, TGOLN2, DRC4, ALPG, ALPL, ALPP, TFF3, MUC16, GNPTG, GCG, P4HB,
UFM1, STXBP3, AQP3, ANXA2, SLC9B2, AMACR, PAX2, NKX2-8, KRT8, SP140, GSN, OTOG, OLFM4, CA2, PTH, GH1, SCG2, VAMP8, HSP90B1, PSAP, TP53, CYP20A1, EDEM1, SAMD4A, SELENOT,
LRRC26, NAPG, CREB3, GABRP, GPR78, DLL1, WRNIP1, ANXA1, ATP11A, CSN2, SCG5, FOXA2, PAX8, CDH10, SYTL2, RIMS2, RAB22A, CHIA, GPX8, STX2, ERP44, SCGB1D2, BCHE, ASCL2, ESR1,
ABO, FTL, MYO5A, TAC1, ORAI1, FTH1, CD44, FOXM1, CDK5RAP3, PDIA2, RAB28, DLL4, CD79A, VIL1, AVP, FOXP4, EXOSC8, GP2, HES5, KCNJ14, TCN1, GUSB, ENO2, AZGP1, PEBP1,
PCNA, CST2, C11orf58, YAP1, STX1A, CRH, PMVK, STX3, PRSS3, STIM1, PPM1A, RAB38, PSMA1, CREB3L2, GUCY2C, TAF15, UPK3A, ORAI2, NPR1, NPY, H2AX, SND1, CRPPA, VAMP4, SERPINA1,
TFF1, VDAC3, CIC, SLPI, PITPNB, TF, DNER, GNAI3, MGAM, TSPYL2, JAG1, REN, MAL2, TERF1, SLC26A3, CLDN10, ORMDL3, SFTPC, ANGPT4, CLEC3B, ACHE, KRT4, SYT3, DECR1, GPX7,
PTPRR, SYP, ADCY2, CREB3L4, FOXP1, CST1, LAT2, ITSN1, EGFR, VWF, CDX1, CLCN3, BRCA1, ARF1, EXOC3, RCN1, EXOC2, MAPK13, KCNJ12, KRT18, HGS, MMRN1, MUC17, SCGB3A1, SERPINB1,
MEP1B, GRP, MEP1A, ATF4, AQP10, ATP6V1B1, GNAI2, AGPS, ATP6V0C, CSN3, RAB40AL, RACGAP1, MSMB, INTU, CREB3L1, ALB, PER2, ESR2, GNRH1, GPAT3, STXBP2, KRT2, MMP2, KCNJ1, SUB1,
HES7, BRCA2, CGA, CLDN2, CDC16, TOMM20, ANXA7, ORAI3, MAL, CDH1, STK3, MMP7, TRIM27, RAP2B, CDK20, RAB1B, SAR1A, TBK1, PGR, ARF3, MAP2K6, HEY1, NGF, MUC13, CDKN1B,
SWAP70, ITGA2, P2RY14, FOXI1, CDK8, ATL1, DLL3, ICA1, ZBTB33, GDI2, FOXA1, KCNMA1, RUNX1, TOMM40, RIMS1, AHNAK, RAB10, BSND, SDC1, RALB, BPIFA2, ERP29, FN1, IGF1, CD109,
CBFA2T3, CRMP1
